Organism: Mus musculus
Source: Rat Genome Database disease ontology annotations
Evidence codes: IAGP association of genotype and phenotype; ISO sequence orthology

Genes annotated directly (1):
- Mstn (myostatin): IAGP from MouseDO; ISO from OMIM; ISO from CTD PMID:15215484

Disease: myostatin-related muscle hypertrophy
A muscle tissue disease characterized by increased muscle bulk and strength that has material basis in homozygous mutation in the MSTN gene on chromosome 2q32.2.
Identifier: DOID:0111072
Synonyms: MSLHP; MSTN-RELATED CONDITION; muscle hypertrophy syndrome
Parent terms: is a muscle tissue disease; is a Hypertrophy
